# Ruijs-Aalfs syndrome

Organism: Xenopus tropicalis
Source: Alliance of Genome Resources disease annotations
Evidence codes: IEA electronic annotation

A syndrome characterized by genomic instability and susceptibility toward early onset hepatocellular carcinoma that has material basis in homozygous or compound heterozygous mutation in SPRTN on 1q42.2.

Associated genes (1):
- sprtn (SprT-like N-terminal domain): implicated via orthology, IEA based on SPRTN (Hsa)

Identifier: DOID:0111264
Synonyms: progeroid features-hepatocellular carcinoma predisposition syndrome; RJALS
Parent terms: is a autosomal recessive disease; is a syndrome; is a progeria; is a hepatocellular carcinoma; is a Genomic Instability; is a Growth Disorders
